branching involved in labyrinthine layer morphogenesis
Homo sapiens, miEAA, miRPathDB GO Biological process mature

microRNAs (1):
- hsa-miR-7159-5p
